Transcription factor: SOX30 (SRY-box transcription factor 30)
Species: Homo sapiens
Database: ChEA3 tissue library, brain
Content: genes co-expressed with the factor in samples of this tissue

Co-expressed genes (300):
PPP1R8P1, ABCB10P4, KRT18P11, RP11-815I9.5, CSNK1G2P1, OR2M7, SGCG, RP4-717M23.2, CTD-3057O21.1, PDCL3P3, CTD-2649C14.1, AC004074.4, RP11-544H14.1, OR9A3P, DEFA11P, CTC-490E21.13, RP11-564C24.1, RP11-350G8.4, RP11-583F24.7, OR3D1P, IFNA5, RP11-204E4.4, RP11-466J24.1, RP11-321E2.8, AC098614.3,
CLEC18C, MICOS10P4, CKS1BP5, CCND3P1, DUXAP1, RPSAP74, NPY4R2, SLC26A7, TCEA1P1, RP11-31K23.1, TRGV5, LINC02914, AC098592.6, SALL1P1, PDLIM1P1, ATP5PDP1, OR52N2, BICD1P1, RP11-344N17.12, AC010522.1, CDIPTOSP, RP11-83M16.4, KRT77, RP11-357K9.2, ACR,
FGF18, FMO11P, TRIB3, RP1-272E8.2, RP11-402J7.2, AC010900.2, UNC5B, AC020915.2, RP11-321E2.2, HMGN1P16, TRGV8, STARD10, INHBE, OR51H1, CATSPER3, ATP12A, NPM1P31, RP11-115N12.1, AP5B1, GCNT1P3, TKTL2, GNL3LP1, PCDHB17P, RP5-1047A19.6, RP11-511H9.3,
TRGV5P, RP11-15B24.3, EIF3KP1, UPK3B, CTC-559E9.12, PRX, SPCS2P4, GS1-304P7.2, TMEM256-PLSCR3, RP11-12A20.10, DNAAF3, MAPK6P3, ATF5, TEX46, RP11-613H2.1, OR7E41P, OR2L6P, SPATC1, RP4-725K1.1, SUMO2P2, CRB3, RP4-583P15.14, PSME4, RP11-487I5.4, ST13P5,
RP11-50D9.1, AC023271.1, CHMP1AP1, RP3-426I6.2, RP11-606M12.1, ALDH1A2, TRGV1, BTN2A2, PTGS1, SLC22A1, ASS1P5, AC092718.1, BCRP7, AC010731.6, AP000567.27, ZP3RP, FNDC3CP, NIPSNAP2, RP11-849F2.7, OVOL3, RNF7P1, SESN2, CENPF, TNFRSF10D, MBOAT4,
TRGV3, SLC39A7, GLULP4, OR7E24, RPSAP8, AC016772.4, MIOX, SUPT4H1P2, EEF1A1P17, TMED10, ABCB11, SPATA22, GBP7, LLNLF-191C12.1, TMEM8B, TXNP7, RP11-372E1.1, C11orf65, COX8C, SELENOT, RP11-642E20.3, RP11-330M2.3, RP11-757O6.7, CCDC17, AC073415.2,
CFI, RP5-1061H20.3, CHCT1, AC000374.1, RP11-564A8.8, RPS15AP16, RP11-119H12.1, MEF2B, RP11-362B23.1, FO538757.2, DRC9, ST13P4, UTS2B, MTND1P26, ADAMTS15, RPL23P10, RP11-495P10.4, SLC29A3, TLR4, L3MBTL4, ZSCAN22, HSPA7, SLC67A2, UCHL3, PCMTD1P2,
INPPL1, KRT18P27, GC, LBH, AL138479.3, WARS1, SERPINE2, DARS2, CNOT12, LAMP3, RP11-49K24.5, SRPRB, AGAP14P, RP11-462B18.3, RPLP0, ZBTB12, KIF20B, NBPF20, ZNF804B, GOLGA2P8, RP1-161C16.1, GUCY2GP, ZCCHC9, LDHAP1, SBK3,
RP11-453E17.3, AC098614.1, SLX9, RP11-100G15.12, ACSM6, ZNF285CP, RPL39P36, RP11-231P20.5, MRPS11P1, ALG1L11P, CNN2P4, RBKS, CTNS, ATP5F1C, CTA-253N17.1, RP4-687K1.2, C1orf53, HNRNPA1P62, INSIG2, PPIAP24, ARAP3, DDIT4, RP11-361M10.3, PRSS50, HSPD1P10,
MED22, RP11-329J18.4, CDRT4, HGD, RP11-55K22.2, ERP29, SLC39A2, AC093838.4, HTR1D, QRICH2, FOXM1, HLA-DQB1, QPCT, DNAJC2, ASNS, MORN2, ATP5PDP4, CTBP2P1, EEF1E1P1, PGD, RP11-10L12.1, RAD51AP2, CFAP300, HLA-DRA, ENOX2,
CYP4A22, AQP11, OR7E155P, HERPUD1, RP11-280O24.3, GORASP2, NWD2, NRP1, ANXA5, EVA1B, RP11-697E2.7, CDK5RAP1, TAF9BP1, CHCHD10, RP11-554D14.3, HRH1, ZDHHC11, ITGA10, CIAO2B, RPSAP59, EMP1, NUCB2, RBM17P3, KITLG, MEIS3P2,
RP11-402J6.3, ARL16, RP11-61L23.2, ANXA2P3, ST6GALNAC4, ALG1L10P, ADAM19, DUS4L, PTPN23, HCG4P3, AKT1, RP11-29H23.5, PARP9, ELMO2P1, SEC24D, ANKRD26P4, TRIM64DP, CTD-2574D22.6, SLC50A1, RP11-552F3.12, ERHP2, NXNP1, MARK2P8, MTND2P17, BBC3
